microRNA set: GO0048568 embryonic organ development
Species: Rattus norvegicus
Database: miEAA, miRWalk GO mature

microRNAs (2):
rno-miR-27a-3p, rno-miR-494-3p
